# sparse hair

Organism: Rattus norvegicus
Source: Rat Genome Database, Mammalian Phenotype annotations

body hair that is less dense; may be due to reduced follicle numbers or due to the inability to retain some of the hairs of the coat over time

Genes whose perturbation gives this phenotype (2):
- Dsg4 (desmoglein 4): PMID:15617564
- Edaradd (EDAR associated via death domain): PMID:15829729

Identifier: MP:0000416
Synonyms: sparse fur; thin coat
Parent terms: is a abnormal hair growth
